Organism: Mus musculus
Source: MSigDB 2026.2.Mm, Mammalian Phenotype Ontology

Members (5):
- Aire (autoimmune regulator)
- Ccr7 (C-C motif chemokine receptor 7)
- Fas (Fas cell surface death receptor)
- Il12rb2 (interleukin 12 receptor, beta 2)
- Traf3ip2 (TRAF3 interacting protein 2)

Gene set: MP_SUBMANDIBULAR_GLAND_INFLAMMATION
local accumulation of fluid, plasma proteins, and leukocytes in either of the large major salivary glands situated beneath the mandible
Exact source: MP:0008879
